Organism: Homo sapiens
Source: Rat Genome Database disease ontology annotations
Evidence codes: EXP inferred from experiment; IAGP association of genotype and phenotype

Genes annotated directly (2):
- PRG4 (proteoglycan 4): EXP from CTD PMID:10545950; IAGP PMID:16429407
- COL5A2 (collagen type V alpha 2 chain): IAGP from ClinVar PMID:25741868

Disease: pericarditis
A pericardium disease that is characterized by an inflammation of the pericardium and has symptom chest pain.
Identifier: DOID:1787
Synonyms: pleuropericarditis
Parent terms: is a pericardium disease
